Organism: Mus musculus
Source: miEAA, GO Annotations indirect mature

microRNAs (16):
mmu-miR-297a-5p, mmu-miR-3097-3p, mmu-miR-434-3p, mmu-miR-5119, mmu-miR-27a-5p, mmu-miR-19b-3p, mmu-miR-717, mmu-miR-324-3p, mmu-miR-1933-3p, mmu-miR-297c-5p, mmu-miR-675-3p, mmu-miR-297b-5p, mmu-miR-126a-5p, mmu-miR-124-3p, mmu-miR-149-5p, mmu-miR-24-3p

microRNA set: RNA exonuclease activity (GO:0004532)
